Organism: Mus musculus
Source: miEAA, GO Annotations indirect mature

microRNAs (5):
- mmu-let-7b-5p
- mmu-miR-29a-3p
- mmu-miR-149-5p
- mmu-miR-29b-1-5p
- mmu-miR-7b-5p

microRNA set: smooth muscle cell chemotaxis (GO:0071670)
